Gene set: Precocious exfoliation of primary tooth
Species: Homo sapiens
Database: Enrichr library DisGeNET
Set type: genes associated with a disease
Resource: https://www.disgenet.org

Genes (17):
- ALPL (alkaline phosphatase, biomineralization associated)
- CLCN7 (Cl-/H+ antiporter 7)
- CTSC (cathepsin C)
- EDAR (ectodysplasin A receptor)
- EDARADD (EDAR associated via death domain)
- FERMT1 (FERM domain containing kindlin 1)
- FIG4 (FIG4 phosphoinositide 5-phosphatase)
- GJA1 (gap junction protein alpha 1)
- KDF1 (keratinocyte differentiation factor 1)
- PRKD1 (protein kinase D1)
- SNX10 (sorting nexin 10)
- TCIRG1 (T cell immune regulator 1, ATPase H+ transporting V0 subunit a3)
- TNFSF11 (TNF superfamily member 11)
- TRAF6 (TNF receptor associated factor 6)
- VAC14 (VAC14 component of PIKFYVE complex)
- VDR (vitamin D receptor)
- WNT10A (Wnt family member 10A)
